Organism: Danio rerio
Source: ZFIN single-gene phenotypes, by affected structure or process
Aspect: biological process

Genes whose perturbation gives this phenotype (7):
- her7 (hairy and enhancer of split related-7): (disrupted) her7<hu2526/hu2526> ZDB-PUB-120702-50
- dlc (deltaC): (disrupted) dlc<tm98/tm98> ZDB-PUB-120702-50
- chsy1 (chondroitin sulfate synthase 1): (disrupted) WT + MO1-chsy1 + MO3-chsy1 ZDB-PUB-101209-19
- fbxo5 (F-box protein 5): (disrupted) fbxo5<tiy121/tiy121> ZDB-PUB-080519-5
- her1 (hairy-related 1): (disrupted) her1<hu2124/hu2124> ZDB-PUB-120702-50
- igf2a (insulin like growth factor 2a): (disrupted) AB/TU + MO1-igf2a + MO2-igf2a + MO4-tp53 ZDB-PUB-090518-24
- igf2b (insulin like growth factor 2b): (disrupted) AB/TU + MO1-igf2b + MO2-igf2b ZDB-PUB-090518-24

Phenotype: somite specification
The process in which individual somites establish identity during embryogenesis.
Identifier: GO:0001757
Parent terms: is a segment specification; is a embryonic pattern specification; part of somitogenesis
